microRNA set: GO0005874 microtubule
Species: Mus musculus
Database: miEAA, miRWalk GO mature

microRNAs (31):
- mmu-miR-136-5p
- mmu-miR-26a-5p
- mmu-miR-7b-5p
- mmu-miR-21a-5p
- mmu-miR-181b-5p
- mmu-miR-24-3p
- mmu-miR-9-5p
- mmu-miR-541-5p
- mmu-miR-574-5p
- mmu-miR-190a-5p
- mmu-miR-96-5p
- mmu-miR-124-3p
- mmu-miR-181a-5p
- mmu-miR-425-5p
- mmu-miR-30e-5p
- mmu-miR-19b-3p
- mmu-miR-134-5p
- mmu-miR-149-5p
- mmu-miR-127-3p
- mmu-let-7b-5p
- mmu-miR-34b-5p
- mmu-miR-206-3p
- mmu-miR-362-5p
- mmu-miR-301b-3p
- mmu-miR-15a-5p
- mmu-miR-297a-5p
- mmu-miR-223-3p
- mmu-miR-340-5p
- mmu-miR-324-3p
- mmu-miR-758-3p
- mmu-miR-17-5p
